Disease: age related macular degeneration 7
Species: Xenopus tropicalis
Database: Alliance of Genome Resources disease annotations
Description: An age related macular degeneration conferred by variation in the HTRA1 gene on chromosome 10q26.
Identifier: DOID:0110019
Synonyms: ARMD7
Parent terms: is a age related macular degeneration
Evidence codes: IEA electronic annotation

Associated genes (11):
- LOC100492134 (complement C3): implicated via orthology, IEA based on C3 (Hsa)
- LOC101734099 (complement C3): implicated via orthology, IEA based on C3 (Hsa)
- LOC100497762 (complement C3): implicated via orthology, IEA based on C3 (Hsa)
- LOC108646250 (complement C3): implicated via orthology, IEA based on C3 (Hsa)
- c3 (complement C3): implicated via orthology, IEA based on C3 (Hsa)
- LOC100491968 (complement C3): implicated via orthology, IEA based on C3 (Hsa)
- cfb (complement factor B): implicated via orthology, IEA based on CFB (Hsa)
- LOC100492966 (A.superbus venom factor 1): implicated via orthology, IEA based on C3 (Hsa)
- LOC100497914 (complement C3): implicated via orthology, IEA based on C3 (Hsa)
- htra4 (htra serine peptidase 4): implicated via orthology, IEA based on HTRA1 (Hsa)
- htra1 (htra serine peptidase 1): implicated via orthology, IEA based on HTRA1 (Hsa)
